sleeping sickness
Rattus norvegicus, Alliance of Genome Resources disease annotations

A trypanosomiasis that results from infection by Trypanosoma brucei and gambiense, which is transmitted by the bite of an infected tsetse fly (Glossina spp). The symptoms include fever, headache, joint pain, itching, confusion, sensory disturbances, poor coordination and sleep disturbances.

Identifier: DOID:10112
Synonyms: African sleeping sickness; African trypanosomiasis; human African trypanosomiasis; Nagana
Parent terms: is a trypanosomiasis
Evidence codes: IEA electronic annotation; IEP expression pattern

Associated genes (5):
- Nos2 (nitric oxide synthase 2): marker, IEP PMID:20169057
- Pmch (pro-melanin-concentrating hormone): marker, IEP PMID:25595977
- Hcrt (hypocretin neuropeptide precursor): marker, IEP PMID:25595977
- Fos (Fos proto-oncogene, AP-1 transcription factor subunit): marker, IEP PMID:25595977
- Pigb (phosphatidylinositol glycan anchor biosynthesis, class B): implicated via orthology, IEA based on GPI10 (Sce)
